# negative regulation of sodium ion transmembrane transport

Organism: Sus scrofa
Source: Gene Ontology annotations
Aspect: biological process
Evidence codes: IEA electronic annotation

Any process that stops, prevents or reduces the frequency, rate or extent of sodium ion transmembrane transport.

Genes annotated directly (3):
- COMMD1 (copper metabolism domain containing 1): involved in, IEA
- NEDD4L (NEDD4 like E3 ubiquitin protein ligase): involved in, IEA
- OSR1 (odd-skipped related transcription factor 1): involved in, IEA

Further genes annotated to more specific terms (1):
- PCSK9 (proprotein convertase subtilisin/kexin type 9)

Identifier: GO:1902306
Synonyms: down regulation of sodium ion membrane transport; down regulation of sodium ion transmembrane transport; down-regulation of sodium ion membrane transport; down-regulation of sodium ion transmembrane transport; downregulation of sodium ion membrane transport; downregulation of sodium ion transmembrane transport
Parent terms: is a negative regulation of sodium ion transport; is a regulation of sodium ion transmembrane transport; is a negative regulation of cation transmembrane transport
Regulates: negatively regulates sodium ion transmembrane transport
Child terms with annotated genes: negative regulation of sodium ion import across plasma membrane (2)
